spina bifida
Rattus norvegicus, Rat Genome Database disease ontology annotations

A neural tube defect that is characterized by incomplete closing of the spine and membranes around the spinal cord during early development.

Identifier: DOID:0080016
Synonyms: cleft spine; open spine; rachischises; rachischisis; schistorrhachis; Spina Bifidas
Parent terms: is a neural tube defect
Child terms with annotated genes: myelomeningocele (11); spina bifida occulta (13); meningocele (6); Spina Bifida Cystica (5)
Evidence codes: IEP expression pattern; ISO sequence orthology; ISS sequence or structural similarity

Genes annotated directly (40):
- Mthfd1 (methylenetetrahydrofolate dehydrogenase, cyclohydrolase and formyltetrahydrofolate synthetase 1): ISO PMID:9611072
- Txn2 (thioredoxin 2): ISO from CTD PMID:19165900
- Ccl2 (C-C motif chemokine ligand 2): ISO from CTD PMID:16596675
- Gnb2 (G protein subunit beta 2): ISO from ClinVar PMID:25741868
- Vangl2 (VANGL planar cell polarity protein 2): ISO from CTD PMID:21404367
- Scn2a (sodium voltage-gated channel alpha subunit 2): ISO from ClinVar PMID:25741868
- Gli2 (GLI family zinc finger 2): ISO PMID:26446020
- Carm1 (coactivator-associated arginine methyltransferase 1): ISO from ClinVar PMID:25741868
- Kif1a (kinesin family member 1A): ISO from ClinVar PMID:25741868
- Nkx2-8 (NK2 homeobox 8): ISO from OMIA PMID:1641930
- Zfp469 (zinc finger protein 469): ISO from ClinVar PMID:25741868
- Pon1 (paraoxonase 1): ISO from CTD PMID:21031563
- Gli1 (GLI family zinc finger 1): ISO PMID:26446020
- Btd (biotinidase): ISO from ClinVar PMID:10206677
- Mtr (5-methyltetrahydrofolate-homocysteine methyltransferase): ISO PMID:12375236
- Nadsyn1 (NAD synthetase 1): ISO from ClinVar PMID:25741868
- Pcmt1 (protein-L-isoaspartate (D-aspartate) O-methyltransferase 1): ISO from CTD PMID:16256389
- Bmp2 (bone morphogenetic protein 2): ISO from ClinVar PMID:25741868
- Scn1a (sodium voltage-gated channel alpha subunit 1): ISO from ClinVar PMID:14738421
- Ptpn11 (protein tyrosine phosphatase, non-receptor type 11): ISO from ClinVar PMID:11992261
- Ptch1 (patched 1): ISO PMID:26446020
- Mtrr (5-methyltetrahydrofolate-homocysteine methyltransferase reductase): ISO PMID:12375236 | susceptibility, ISO PMID:12590188
- Hdac2 (histone deacetylase 2): ISO from ClinVar PMID:11302704
- Fgfr2 (fibroblast growth factor receptor 2): ISO from CTD PMID:9605588
- Apex1 (apurinic/apyrimidinic endodeoxyribonuclease 1): susceptibility, ISO PMID:15887293
- Suz12 (SUZ12 polycomb repressive complex 2 subunit): IEP PMID:20515739
- Foxp1 (forkhead box P1): ISO from ClinVar PMID:28492532
- Mthfr (methylenetetrahydrofolate reductase): ISO from CTD PMID:27713094 | severity, ISO PMID:12797455 | susceptibility, ISO PMID:10791559
- Chka (choline kinase alpha): ISO from CTD PMID:17184542
- Ogt (O-linked N-acetylglucosamine (GlcNAc) transferase): ISO from ClinVar PMID:25741868
- Fkbp8 (FKBP prolyl isomerase 8): ISS from MouseDO
- Pcyt1a (phosphate cytidylyltransferase 1A, choline): ISO from CTD PMID:17184542
- Cyp26a1 (cytochrome P450, family 26, subfamily a, polypeptide 1): ISO PMID:11953746
- Rnf2 (ring finger protein 2): IEP PMID:20515739
- Pax3 (paired box 3): ISO from CTD PMID:12854658
- Cfl1 (cofilin 1): ISO from CTD PMID:17352815
- Crebbp (CREB binding lysine acetyltransferase): ISO from ClinVar PMID:25741868
- Haao (3-hydroxyanthranilate 3,4-dioxygenase): ISO from ClinVar PMID:25741868
- Pdgfra (platelet derived growth factor receptor alpha): ISO from CTD PMID:11023856
- Slc25a1 (solute carrier family 25 member 1): ISO from ClinVar PMID:23393310

Shown not to apply (1):
- Mthfr : no association, ISO PMID:15022402

Further genes annotated to more specific terms (32):
- Wbp11 (WW domain binding protein 11)
- Apaf1 (apoptotic peptidase activating factor 1)
- Hecw2 (HECT, C2 and WW domain containing E3 ubiquitin protein ligase 2)
- Dlc1 (DLC1 Rho GTPase activating protein)
- Cdx2 (caudal type homeo box 2)
- Zbtb16 (zinc finger and BTB domain containing 16)
- Pde6a (phosphodiesterase 6A)
- Tuba1a (tubulin, alpha 1A)
- Gfap (glial fibrillary acidic protein)
- Sod1 (superoxide dismutase 1)
- Camta1 (calmodulin binding transcription activator 1)
- Vangl1 (VANGL planar cell polarity protein 1)
- Aldh1a2 (aldehyde dehydrogenase 1 family, member A2)
- Pcsk5 (proprotein convertase subtilisin/kexin type 5)
- Efemp1 (EGF-like fibulin extracellular matrix protein 1)
- Ubr5 (ubiquitin protein ligase E3 component n-recognin 5)
- Chrna7 (cholinergic receptor nicotinic alpha 7 subunit)
- Leo1 (LEO1 component of Paf1/RNA polymerase II complex)
- Itgb1 (integrin subunit beta 1)
- Slc6a3 (solute carrier family 6 member 3)
- Slc2a1 (solute carrier family 2 member 1)
- Notch3 (notch receptor 3)
- Myo15a (myosin XVA)
- Actl6b (actin-like 6B)
- Runx1 (RUNX family transcription factor 1)
- Chchd10 (coiled-coil-helix-coiled-coil-helix domain containing 10)
- Sod2 (superoxide dismutase 2)
- Pik3r1 (phosphoinositide-3-kinase regulatory subunit 1)
- Med13l (mediator complex subunit 13L)
- Braf (B-Raf proto-oncogene, serine/threonine kinase)
- Actl6a (actin-like 6A)
- Ryr1 (ryanodine receptor 1)
